Set: 3-phosphoinositide biosynthesis
Species: Homo sapiens
Database: Harmonizome dataset HumanCyc Pathways
Link: http://humancyc.org/HUMAN/NEW-IMAGE?type=PATHWAY&object=PWY-6352
Set type: pathway
Association: protein-pathway associations from curated pathways
Measurement: association by literature curation

Genes (27):
- CDIPT (CDP-diacylglycerol--inositol 3-phosphatidyltransferase)
- FIG4 (FIG4 phosphoinositide 5-phosphatase)
- PI4K2A (phosphatidylinositol 4-kinase type 2 alpha)
- PI4K2B (phosphatidylinositol 4-kinase type 2 beta)
- PI4KA (phosphatidylinositol 4-kinase alpha)
- PI4KB (phosphatidylinositol 4-kinase beta)
- PIK3C2A (phosphatidylinositol-4-phosphate 3-kinase catalytic subunit type 2 alpha)
- PIK3C2B (phosphatidylinositol-4-phosphate 3-kinase catalytic subunit type 2 beta)
- PIK3C2G (phosphatidylinositol-4-phosphate 3-kinase catalytic subunit type 2 gamma)
- PIK3C3 (phosphatidylinositol 3-kinase catalytic subunit type 3)
- PIK3CA (phosphatidylinositol-4,5-bisphosphate 3-kinase catalytic subunit alpha)
- PIK3CB (phosphatidylinositol-4,5-bisphosphate 3-kinase catalytic subunit beta)
- PIK3CD (phosphatidylinositol-4,5-bisphosphate 3-kinase catalytic subunit delta)
- PIK3CG (phosphatidylinositol-4,5-bisphosphate 3-kinase catalytic subunit gamma)
- PIK3R1 (phosphoinositide-3-kinase regulatory subunit 1)
- PIK3R2 (phosphoinositide-3-kinase regulatory subunit 2)
- PIK3R3 (phosphoinositide-3-kinase regulatory subunit 3)
- PIK3R4 (phosphoinositide-3-kinase regulatory subunit 4)
- PIK3R5 (phosphoinositide-3-kinase regulatory subunit 5)
- PIK3R6 (phosphoinositide-3-kinase regulatory subunit 6)
- PIKFYVE (phosphoinositide kinase, FYVE-type zinc finger containing)
- PIP4K2B (phosphatidylinositol-5-phosphate 4-kinase type 2 beta)
- PIP5K1A (phosphatidylinositol-4-phosphate 5-kinase type 1 alpha)
- PIP5K1B (phosphatidylinositol-4-phosphate 5-kinase type 1 beta)
- PIP5K1C (phosphatidylinositol-4-phosphate 5-kinase type 1 gamma)
- PIP5KL1 (phosphatidylinositol-4-phosphate 5-kinase like 1)
- SACM1L (SAC1 like phosphatidylinositide phosphatase)
